Organism: Rattus norvegicus
Source: Gene Ontology annotations
Aspect: biological process
Evidence codes: IEA electronic annotation; ISO sequence orthology

Genes annotated directly (1):
- Bco2 (beta-carotene oxygenase 2): involved in, IEA; ISO

GO term: xanthophyll catabolic process
The chemical reactions and pathways resulting in the breakdown of xanthophylls, oxygen-containing carotenoids.
Identifier: GO:0016124
Synonyms: xanthophyll breakdown; xanthophyll catabolism; xanthophyll degradation
Parent terms: is a carotenoid catabolic process; is a xanthophyll metabolic process
